Organism: Homo sapiens
Source: Probes & Drugs

Targets (7):
- ALDH1A2 (aldehyde dehydrogenase 1 family member A2): biochemical pActivity 5.35
- ALDH1B1 (aldehyde dehydrogenase 1 family member B1): biochemical pActivity 5.29
- ALDH2 (aldehyde dehydrogenase 2 family member): inhibitor; biochemical pActivity 7.1
- IL2 (interleukin 2): biochemical pActivity 5.47
- NPC1 (NPC intracellular cholesterol transporter 1): biochemical pActivity 5.5
- RAB9A (RAB9A, member RAS oncogene family): biochemical pActivity 5.25
- SMN1 (survival of motor neuron 1, telomeric): biochemical pActivity 4.6

Compound: DAIDZIN
